Disease: phagocyte bactericidal dysfunction
Species: Danio rerio
Database: Alliance of Genome Resources disease annotations
Description: A primary immunodeficiency disease where phagocytes have a diminished ability to fight bacterial infection.
Identifier: DOID:3262
Synonyms: phagocyte bactericidal dysfunctions; phagocytic dysfunction
Parent terms: is a primary immunodeficiency disease; is a leukocyte disease
Child terms with annotated genes: hyper IgE syndrome (8); immunodeficiency 34 (1); Chediak-Higashi syndrome (3); chronic granulomatous disease (13)
Evidence codes: IEA electronic annotation

Associated genes (1):
- cyba (cytochrome b-245 alpha chain): implicated via orthology, IEA based on CYBA (Hsa)

Further genes annotated to more specific terms (23):
cybb cybc1 dock8 ifng1 ifng1r il4r.1 il6r il6st lyst ncf1 ncf2 ncf4 rag1 rag2 stat3 stat6 tlr5a tlr5b tlr9 tyk2 wdfy3 wdfy4 znf341
